Organism: Homo sapiens
Source: miEAA, NPInter mature

microRNAs (36):
hsa-miR-103a-2-5p, hsa-miR-1229-3p, hsa-miR-1253, hsa-miR-1279, hsa-miR-130a-3p, hsa-miR-183-3p, hsa-miR-186-3p, hsa-miR-1911-3p, hsa-miR-192-3p, hsa-miR-216a-3p, hsa-miR-219a-1-3p, hsa-miR-23a-3p, hsa-miR-23b-3p, hsa-miR-298, hsa-miR-29a-3p, hsa-miR-3065-3p, hsa-miR-3120-3p, hsa-miR-3133, hsa-miR-3140-3p, hsa-miR-3145-3p, hsa-miR-32-3p, hsa-miR-323b-3p, hsa-miR-335-3p, hsa-miR-342-3p, hsa-miR-4282,
hsa-miR-433-3p, hsa-miR-494-3p, hsa-miR-508-3p, hsa-miR-513a-3p, hsa-miR-520d-3p, hsa-miR-524-3p, hsa-miR-539-5p, hsa-miR-548c-3p, hsa-miR-586, hsa-miR-600, hsa-miR-93-3p

microRNA set: LMOD2
